KEYHOLE LIMPET HEMOCYANIN
Homo sapiens, DGIdb

Targets (4):
- MAPK8 (mitogen-activated protein kinase 8): NCI
- NOS2 (nitric oxide synthase 2): NCI
- EPCAM (epithelial cell adhesion molecule): NCI
- TGFB1 (transforming growth factor beta 1): NCI
